Golgi to endosome transport
Gallus gallus, Gene Ontology annotations

The directed movement of substances from the Golgi to early sorting endosomes. Clathrin vesicles transport substances from the trans-Golgi to endosomes.

Identifier: GO:0006895
Synonyms: Golgi to endosome vesicle-mediated transport; TGN to endosome transport; trans-Golgi to endosome transport
Parent terms: is a post-Golgi vesicle-mediated transport; is a cytosolic transport
Aspect: biological process
Evidence codes: IBA biological aspect of ancestor; IEA electronic annotation; ISS sequence or structural similarity

Genes annotated directly (4):
- KLHL20 (kelch like family member 20): involved in, ISS; IBA
- RAB14 (RAB14, member RAS oncogene family): involved in, IEA; ISS; IBA
- SORT1 (sortilin 1): involved in, IBA; IEA
- SYS1 (SYS1, golgi trafficking protein): involved in, IBA

Genes annotated directly: involved in, IEA (7):
AP1AR, AP4M1, CORO7, DOP1B, DOPEY2, EPS15, GBF1
